# N6-(1,2-dicarboxyethyl)AMP AMP-lyase (fumarate-forming) activity

Organism: Dictyostelium discoideum
Source: Gene Ontology annotations
Aspect: molecular function
Evidence codes: IBA biological aspect of ancestor; IEA electronic annotation; ISS sequence or structural similarity

Catalysis of the reaction: N6-(1,2-dicarboxyethyl)AMP = fumarate + AMP.

Genes annotated directly (1):
- purB (adenylosuccinate lyase): enables, IEA; ISS; IBA

Identifier: GO:0004018
Parent terms: is a amidine-lyase activity
